# ETV5::FOXI1

Organism: Homo sapiens
Source: Harmonizome dataset JASPAR Predicted Human Transcription Factor Targets 2025
Set type: transcription factor
Association: target gene-transcription factor associations predicted using known transcription factor binding site motifs
Measurement: association by computational motif search

Genes (2500):
NME8, H4C15, RNFT2, SPRING1, CDH24, SLC39A13-AS1, H3C7, SPATA17, KRTAP5-7, SLAMF8, ALG10B, CEACAM21, PLEKHA3, SULT1C4, MESP2, CT45A8, HECTD2, TAF11L7, SENP8, ZFP3, TACR1, SLN, KRTAP5-11, TRIM26, NDUFA2,
EIF3D, SLC26A11, SLPI, PGAP1, USF3, FA2H, DBF4B, SLC38A1, H2AC11, ZNF101, PCDHGB2, XPNPEP2, ERC2, RUNX2, STEEP1, CNOT6, H2BC4, PPAN-P2RY11, DRC8, TYRO3, DBNDD2, S100A9, OGFOD1, TG, CASP7,
DDX49, ELAPOR2, MPG, POLK, SUMO4, MTMR2, OR10AD1, ALPK1, SIRPB1, ALDH6A1, PCDHGA4, EGFL7, GABBR1, CCR6, SLC16A9, ZNF780A, RRH, SERPINE1, OR1L8, NEGR1, SEMA3F, BTN2A2, PCDHB16, HLA-DOA, ISY1-RAB43,
KRTAP4-3, PRMT6, TIRAP, IRX5, PTP4A1, YIPF6, PTPRF, KRTAP2-3, HLA-F, ALPP, MECP2, GLMP, CLEC1B, PARP9, PAQR3, SH3BGRL, TMC1, BHMT, SFTPA2, GYPE, ITM2C, NCF1, LIN9, IGFL3, PABIR2,
MSH2, CASC3, NUDT21, XKR7, GJE1, PLCXD1, LACTBL1, GOSR2, CD99, MICU1, IRAK3, GRXCR2, CORO1B, SYNPO2, KRT8, ALG1L2, TNN, HCAR3, TMEM107, CUL1, FRMD4A, CLN3, TSPO2, SOS1, LDB2,
C2CD4A, LCE3B, LYZ, FAM177B, ANKRD44, HTRA2, BCR, ANTXR1, RNF169, GTF3C3, XAGE1A, HCAR2, RASSF3, RNASE3, PTPN12, CD163L1, XPC, FAM25G, SETD7, FNDC9, POLR1B, IL3RA, SIGLEC15, SNAI2, FILIP1,
SPPL2A, MGST1, NQO2, BEND5, NBPF12, SMIM15, LINC02762, ZNF324, KRT7, CFAP300, RUMY4, THAP9, ZKSCAN2, ARMC3, ZSCAN9, OR5K3, ZNF366, SERPINE3, ASPHD2, TMEM35B, DGKZ, ZNF521, OCSTAMP, CXCL10, OR51V1,
COPE, DCAF8L2, SCN2A, LRIT2, ULK1, PCDHA4, VRK1, IFT122, DRAM2, FUT6, SF3B5, PRSS58, CDK20, GARNL3, TERB2, KRTAP5-2, ENPP3, GPR152, FAM110D, PCDH10, TCP1, MEST, RPP38, MED14, KCNE2,
STK39, CEACAM16, TRAM1L1, DEFB4B, ADAT1, EOLA2, PEDS1, TAF11L2, KRTAP16-1, CT45A7, UBAP2, H3C13, TCF23, CACNA1A, SHBG, SLC38A5, ANKRD40CL, GPR174, CLU, KRTAP29-1, SLC38A3, POF1B, VIPR1, ABRAXAS1, CHAMP1,
HELQ, MRPS18C, MPZ, RINL, BAAT, MSN, WDR64, RPL41, NOD2, GALNT15, OR2T7, HAPLN4, TAF11L13, TAF11L6, TAF11L3, TAF11L4, ADRA2B, MYH3, MOGAT2, GHDC, TMEM121, TRIP4, PCLAF, APEX1, OSGEP,
USF1, OR10G2, RAB43, CCNI, TCEAL6, TEDDM1, TMED7-TICAM2, SPRR4, LYZL1, MARCHF4, CCR3, AKR1C1, GLB1L3, GEMIN7, GCLC, OR56A1, GPR15, MACC1, CST7, KLHL18, PDCD1LG2, RBP7, NPY4R2, GLI1, CKLF,
TK2, CPLX2, OR1S2, VAMP7, FOXQ1, ARHGEF7, MDGA2, THOC3, GEMIN4, CHRNG, TIAL1, MRPL24, RORA, DMTF1, MPLKIP, HRCT1, CD207, ZNF705B, RAB3GAP2, PPP5C, APOBEC3B, GZF1, ALKBH8, SERPINA9, OR52K1,
RNASE2, SPAG11A, MUL1, AZIN2, ROBO4, TREML2, AGXT2, SPANXA2, STK24, DAO, EPCIP, CCL24, OAZ2, TOX4, PSME1, TMC8, PABPC1, SUMF2, THAP10, TGFA, SLC25A2, AUP1, SNRNP25, TTF2, KRTAP9-6,
PIK3C3, HNF1A, FPR2, SLC26A7, DNAJB11, PCDHGC5, SNRPA, NDUFV2, CALM1, PKN1, PARP8, PATL2, B2M, HEPACAM2, BOLA1, H2AC21, CD1B, PUS7L, GOT1L1, CLEC19A, GLYAT, SLC9A7, CLK3, OR1D5, DUSP21,
LCE3E, S100A8, TAF1L, CLEC12A, LIN52, MRM1, CLDN20, SIRPG, FAM111A, BMP15, A2M, DNPEP, POP5, OR51B2, ZNF561, WBP1L, GNL3, AMBN, BZW1, CNBD1, ASB5, MED12, ATP13A4, MON2, CCDC70,
IL5RA, SGPP2, TXLNB, AGGF1, NR1D2, CNTNAP1, CSE1L, SURF1, OR51I1, GLRA3, EPS8L2, IL27, DEFB115, MYPN, CAPZA3, PLCZ1, CSNK2A2, KATNB1, NPSR1, MPDU1, PTAFR, APOBEC3G, KRTAP10-6, OR2W1, FHL5,
FASN, NCF4, XRCC1, ZNF836, GIGYF2, MUSK, SYNPR, ATP5PB, PRMT8, KCTD15, MS4A7, MS4A14, KCNH8, SPINK13, OR5V1, CFI, ACACB, CREB1, TNFSF14, FAM20B, NFILZ, MAB21L2, RCAN3, BTN3A3, EYA1,
BCCIP, RCAN1, MRPL39, LRCH4, GRIK5, BCHE, RAB13, RGL4, UTP3, CCDC32, SCYGR6, MED23, PTK2, LY6G6F, OR51B4, CD79B, MAT1A, ANO7, OR51A2, CARMIL1, RPL13A, GMNN, STPG1, SPATA24, SH2D3C,
CSDE1, OR1D2, LIX1L, OR2A4, ERLN, MSX1, SUCLG2, NXT2, ZNF763, CDC50A, SLC39A5, CLEC11A, TNK1, ZNF527, KRTAP3-2, PDE4DIP, KRTAP3-3, ZNF483, CST11, AK1, REEP3, IRAK4, PAPPA, CNOT10, CCL17,
SLC25A16, SOX4, GIMAP2, ANKRD45, ALG12, TEKTL1, POLR1D, ELOB, EIF3CL, KCND1, NCEH1, FBXL15, SHC4, NTMT2, AGAP2, XG, CYSLTR2, UQCC4, KRTAP9-8, ALDOB, SLC6A1, MARK1, TNNI1, CSP2, TRMT6,
TAAR1, VPS53, HSD3B2, EXD2, MRPL30, SLC7A8, GRPR, GTF2I, BAIAP2L1, FBXL19, DMRTA1, NDUFS7, CPTP, INTS11, SPRY3, ZBP1, ACTBL2, SEC31A, PDE6B, STRADB, CPLX4, ASF1B, NMI, DERL3, RAD51AP1,
C3AR1, MBD3L5, DNAH6, IQCF3, CLNS1A, PCDHA7, CEPT1, ADAM21, SYNJ2BP, SYNJ2BP-COX16, NECTIN3, CD69, ETF1, ABCB9, CALN1, KRTAP10-11, NKG7, LINC02610, COX16, LY96, KRTAP10-1, FAM110A, METTL6, GUCA1ANB-GUCA1A, RNF141,
ATP6V0B, AHSA1, CD44, SLC48A1, KRTAP10-2, PDE7B, CPNE2, ZFP91, LPXN, DCAF4L2, GPATCH11, CYP24A1, PKM, OR8B4, MYADML2, GIMAP7, ARID3C, CSRP1, RBAK-RBAKDN, ATPAF2, PSMA7, CHRDL2, CP, PSMD7, NOTUM,
KRTAP2-2, N4BP2L2, XKR3, LYPD4, OR52E2, IDNK, AKNA, RERG, CYP1A1, TBXT, WDR41, TBC1D3I, KRTAP25-1, OR9A2, CACNA2D4, VIPAS39, CA1, CLDN2, PIGF, TTBK1, C1S, ANKRD66, PNLIPRP1, LPO, DHDDS,
FUCA2, OR52B4, OR10G9, CHORDC1, ANKRD49, MRE11, TRIM5, OR56A3, TNNI3, MLKL, PDZD2, ZBTB7B, FAM47E-STBD1, BICDL1, CENPVL1, MRPL18, ETS1, APPBP2, COG4, CABP4, ZNF747, TMEM200B, CPHXL, RAP1A, VWA7,
OR56A5, TAS2R43, NANOS2, MAPRE2, OR13C3, TRIP11, TMEM8B, POC1A, LZTS1, SHISA5, KCNJ1, FOLR3, CNTN2, ATP2A1, CYP2E1, DRICH1, ABI2, SLCO1C1, ITGB5, SUCNR1, SPAAR, CT45A10, RFWD3, SMARCAL1, TSNAX,
SMOX, SCNN1G, ICE2, SCYGR4, DCTN3, SYNGR4, TMEM143, MAP10, OLFML2A, KCNK16, SERPINB13, HMGXB3, TESK2, LMAN1, SERPINB8, MRPL13, CRYBB3, ABCB11, GPNMB, PCDHA2, SH3D19, TGFB2, SCAND1, FNDC5, NOX1,
TMEFF2, PDE6H, MIER1, DNAI4, ZNF286A, SLC34A1, APH1A, CLRN1, TUBGCP6, MTOR, KLHL9, NEUROD4, MTRFR, BTG1, BTBD1, ARHGEF37, OR51S1, VPS13A, TEX261, IL13RA2, S100PBP, MMP27, LGALS12, DEFB124, NOBOX,
LINC02893, ZIM3, COL13A1, CKLF-CMTM1, STRADA, FOXO4, NR1H4, PPP1R14D, SMR3B, RHOF, CYP27B1, OR7D2, SLTM, CERCAM, PCDHA8, MTERF3, TMEM164, OR4D2, POLR2K, SPATA31C1, ZNF572, ADGRA1, FBXO21, SREBF2, LCE2D,
KTI12, PINX1, BAG2, ZNF488, RXFP4, NRSN2, LRP3, GPATCH2, MREG, PFKM, FBRSL1, CAPN13, OR52R1, OPTC, CDH15, SEMA3D, APOBEC3C, GSTA4, IZUMO1, GPR146, CCDC182, ZP2, DAAM1, GLYATL3, CYP4Z1,
OR10J5, ANGPTL8, PCDH12, PHLDB3, ASRGL1, DYTN, P2RY8, LIPH, BBS2, DUSP11, S100A10, RAB27B, IL37, IFNA16, MT1HL1, VSTM2B, SMIM42, CMTM7, LEPROT, MRGPRG, DIAPH1, PIGW, PIP4P2, SLC1A4, UBAC1,
KLRG1, OR11H2, CSNK2A2IP, HERC2, POLR3K, OR14I1, GABRB3, OR5AP2, COX8C, OR52I1, TRIM11, RIPOR2, HS6ST2, BBS1, FOXN2, KRTAP5-4, TUT7, PRRT1, HEATR9, LRRC63, BRSK1, LIX1, MAGEC1, TBCK, MAP3K7,
COL6A3, CACNA1D, RNF43, GRAPL, BNIP2, PRAME, PHF14, CALHM1, HSD17B8, CCN4, NTS, CASP12, CDC37L1, GPR31, FOLR2, HERC3, TVP23C-CDRT4, TMEM94, DUSP19, MMGT1, ARHGAP12, MTMR9, CSTA, OPCML, CNOT4,
APOA2, EBF4, OR10A3, ARMCX4, FGF20, ZNF596, PILRB, OR7A5, SCGB2A2, TRAPPC9, UCK2, TMCO1, TMEM52, ERVH48-1, UGT2B10, VRTN, ABCD4, OR52B2, VCY1B, VPS41, NBDY, ZNF397, PRKAG2, TMEM212, RPL17-C18orf32,
PDE4D, C5AR2, PARD6B, CCDC149, KRTAP26-1, NEDD4L, MRPL1, DEFB4A, H2BC14, SH3RF2, DGKH, BCL2L2, PDE4C, ZNF550, ZNF582, SURF2, CUL9, KCNK15, LIMD1, CRTAM, EOLA1, RIOK2, KRTAP1-5, ZMIZ2, JPT1,
SELENOP, CORO7-PAM16, PCSK9, ZNF564, IGFN1, MTR, COQ10B, CAPN11, TSPAN8, STPG2, BLVRA, RAPGEFL1, RAB10, TAS2R19, OR51F1, SRRM2, SCGB1A1, OPA3, BRINP3, ZNF334, IFT54, ZFPM1, INHBE, VAPB, NPHP3,
PGPEP1L, ECSIT, OR52K2, SUN3, ABHD16A, SSTR3, METTL17, CPSF6, PI15, UBXN11, GXYLT2, MAN2A1, HERPUD2, SNAP23, ZNF106, DLX2, PERP, TMPRSS5, SLC51A, ZDHHC19, PRDX5, KLF17, ANGPTL7, CRABP2, NCOA4,
SEMA6D, HS3ST4, SLC35D4, TMEM106B, CD200R1, TEX53, GBA3, CNTN5, FBXL18, MARK4, OR4F6, FERMT2, NAT10, ERBIN, WDR3, HINT3, ZNF25, ZNF189, OR52A1, CRIP3, CDKN2AIP, SYK, ARHGAP31, KLHL17, SUN5,
CERS3, OR51A4, DIAPH2, CTAGE15, NDP, APOBEC3D, SNAPC3, VGLL4, AMBRA1, HOMEZ, E2F3, ISG20, TNFAIP3, TM4SF19, UNC13B, KLHL13, NLRP10, TOM1L1, NADSYN1, OR10S1, ACAA1, SCARB2, GRK6, SPAG11B, PARS2,
PPP2R5E, KMO, PIP5K1B, SOCS5, SPATA21, CMC4, OR6T1, ATP6V0A2, BROX, GABRR3, SPOUT1, ZNF470, EIPR1, DENR, RCBTB1, KRTAP20-2, FIBCD1, CCL23, NPPB, ZNF22, PTRH1, FAM174B, MYOM1, PSMA4, FICD,
IL36RN, ZNF317, ANKK1, GOLT1B, RECQL, ANKRD29, FKTN, PAG1, TRNT1, UQCRB, OR8U3, NKTR, ISL1, CHI3L2, APOBR, BHMT2, IQCN, SEMA3E, KPRP, PPRC1, UTF1, LUZP4, GSX1, SULT1C3, SDR42E1,
PI3, TOMM40, HAL, CYTL1, VN1R4, EVA1A, TMEM62, PRR30, RPL37, HMGN2, CNTF, CEP164, UGT3A2, OR13C9, PPIAL4E, RHEBL1, UFM1, PRMT9, DUSP22, NAT16, TMED7, SAMD11, LMAN1L, FANCC, TTC8,
LSM3, AK2, IFNW1, KRTAP1-1, CRY2, TRIM49C, PEBP4, CFC1, BIRC6, PIK3C2G, CD5, SMIM13, MT1G, PHKB, MYCBP, CLEC18C, ADAM29, NUP155, TSNARE1, NEK4, BPIFA3, ADD3, STIMATE, STIMATE-MUSTN1, ZNF345,
TMEM100, IGBP1, OR2T27, S100A7, SIX6, PDCD4, STBD1, SNX6, H2BC12L, ZNF727, IL22, ZNF518A, TSBP1, XRN1, ZC3H11B, ABHD16B, ASIC2, PRKAG3, CFAP73, PSG6, RTP1, SF3B4, KCNMB3, OR4S2, REEP2,
WWOX, IL26, FOXB2, ASB4, YY1, FAM90A15, FAM90A20, FAM90A5, FAM90A13, FAM90A14, GPR151, TXNDC2, GRAMD2B, SLC25A47, VCX2, VCX3A, NCKAP1L, SLC27A2, ARF4, ETS2, NPEPPS, UBE3D, TMEM35A, GSTA3, GLYR1,
EXOC3L1, PRKD2, RPS6KA4, RPL31, BCKDHA, ECSCR, SLC37A3, OR1M1, TUBGCP5, CEP192, MAPKAPK3, SMG7, SNX7, COLQ, TCEAL1, EXOC1, GPR88, NUPR1, WNT9A, CHSY3, SLC6A11, FBRS, KIRREL1, HMGB1, TAF7,
ST3GAL3, DNAJC16, GP9, NXNL2, CDCA7, ZDHHC7, ATP5F1B, TAF2, BCL2L13, PRDM12, SKAP2, S100A14, ABHD11, PLEKHA6, FBXO15, PPP2R3B, ANKS4B, RTN4, ZNF841, ZNF432, H1-4, OR10Q1, THSD4, BCAM, EHF,
SEPSECS, CCDC167, METTL21C, MOGAT3, CALCR, DPP9, SPARC, TAX1BP1, CCL5, MALSU1, EXT1, LCE3D, CLASP1, RILPL2, COMMD3-BMI1, BLMH, EBF1, DEFB1, UGT1A6, ADAMTS6, TMT1B, SRGAP2B, LOC124905743, MAGEA3, ZNF709,
RAB38, RPL15, NME1-NME2, TUBB, RAG2, TMEM161B, STOML3, DYRK1A, SLC41A3, MED28, G6PC3, CYP4F11, NMRAL1, NT5C3B, GAPVD1, MBTPS2, PDXDC1, ZNF415, PHEX, ZNF737, KRTAP13-1, ARMC8, LCE7A, IL17RA, GID4,
MATR3, GUCY2C, PRR35, RNF144A, KRTAP6-2, RGL2, RABGEF1, OR6B2, OXER1, TGIF2LY, TGIF2LX, UBXN7, BIN3, OAZ3, TTC5, GMCL1, SIRPB2, FMN2, NRIP2, EFCC1, FAM163A, IFT74, ZNF160, METTL22, AURKAIP1,
RPS12, VTA1, THYN1, ACAD8, PRR29, SASS6, TRMT13, RBPJL, PLRG1, LRP10, KLRC4, ECT2, PCGF5, OR10H5, FIBP, CSF3R, SLAIN2, CLTCL1, SFT2D1, KRTAP12-1, KRT71, PYM1, BCL9, GPR135, CAPNS2,
AGBL3, POLD1, DPH5, ZNF184, CHRNB2, SCO1, FAM237A, PTPRC, PPP3CC, MRPS7, PSMF1, NDUFB8, STARD3, PABIR3, ZC3H18, CETN2, BLK, UBE2U, CHMP4B, FRMD6, BDKRB1, ZNF69, KIF20B, DCTN2, FAM209B,
ACSF3, CNTNAP4, OR13J1, CCL14, TIGAR, ITGB6, OR2M7, NEK1, ZNF441, CAPZA2, ZCCHC18, STK32C, FLNB, OR5B2, TMEM123, GNB3, BRDT, PTGR1, CR1, SLC35A3, DET1, CHRD, RRN3, AGK, HIP1R,
BECN1, H2AL3, FAT4, KIFC1, TAS2R46, TOGARAM2, EGFL6, KMT5C, SELENOS, KRTAP21-1, CC2D2B, TUBA8, NME2, ATF3, PEMT, SMARCD1, TSPAN10, F2RL2, ATOH7, RORC, WFDC13, TAL2, ZNF45, ACTR2, KLRC3,
RPLP0, TMEM182, UNC93A, VCPIP1, MAK16, CMTM2, TELO2, TMPRSS15, LRIG3, GABRB1, GABRA4, KRTAP9-4, DNAJC2, RAMP2, RPIA, EIF2AK3, EIF5, ATF6B, MAGEB5, SERINC3, WFDC11, RRP7A, CDKN1B, ZFHX3, PITRM1,
ZRANB2, TGIF2, UFL1, ACKR4, TARS1, ZC2HC1A, CSRNP1, SNRNP27, MAPK8, SF3B3, DHRS7C, ADAM10, TEX12, NEBL, UGGT1, MIURF, CD37, EIF3F, HOXB8, HRH2, NFXL1, TGFBR1, TMEM109, CCDC34, GPR149,
SLCO1B3-SLCO1B7, TAC3, FOXI1, APAF1, IKBIP, SCG3, TMEM135, GCGR, HACL2, GPC4, CD2BP2, MYH16, STXBP5L, OR2J1, FCRLB, MRPL43, CPEB4, UEVLD, MISFA, CERT1, CD1C, NUTM2B, NUTM2A, H2AC6, AKR1B10,
TXLNG, AGMO, F9, ACAP2, ABI3BP, SRL, DAZAP2, SEMA4A, NTAN1, GPSM2, CTSE, PAICS, RMND5B, CLDN23, ZFP14, LARP1B, DIAPH3, HEATR5B, BUB1, TULP4, DPEP2, CCNB1IP1, ATOSA, MYL4, ERICH6B,
NUP54, CELA2B, ZNF19, GLTP, OR11H7, MFSD11, ALDOC, TPM4, ZNF296, ZNF384, QKI, EVI5, ING1, THOC2, SLCO4A1, IL17F, SCAF1, PKMYT1, ELP2, SLC39A6, OPN5, GMEB1, PCDHB12, AIFM2, FANCL,
GDNF, CRYZL1, DSCC1, AGAP9, CCDC50, ELOVL3, SRCAP, GALP, OR6M1, DNAJC5, ODF1, LANCL2, ZNF679, RASIP1, UCMA, ANGPT1, FAM236C, KIAA0825, RSAD2, OR5P2, RPE, SLC13A5, PLAC8, FAM135A, KDSR,
LYPLA1, NLRP1, PPDPFL, NAGK, MESD, HMGCS1, EPRS1, SLCO1B3, KCNN1, LRRC27, SLC22A12, TMEM126A, REM2, AQP12B, ENG, XKR9, RUNDC3B, ZMYND11, NPAS3, PZP, AMIGO1, HMGN5, OR2D2, TRPC6, GTSF1,
KRTAP10-5, TMF1, ZNF577, ACADS, GNAT3, PLA2G4A, KLHL40, MAP2K7, SERPINB5, TIMM17A, SQSTM1, GOLGA8G, TGM1, ZCRB1, ZMAT3, KCNA10, CLPS, FAM90A23, SLC16A12, STAT5A, BDP1, TSTD1, BCO2, SLC30A10, CDYL,
ZNF507, PSG8, NCK2, ASMT, KPNA2, GPR42, AMY2B, RLBP1, HMGCR, EPHB1, UBE2V1, UGT2B11, MFF, CD3E, PCMTD2, KRTAP4-1, SMIM17, CXCL5, GKN1, DCAF12, TENT2, VLDLR, KIF24, ELAC1, TICAM1,
PRRC1, EID2B, STX1A, PRELID2, SMC1A, RNF111, HORMAD1, PKIA, DDX18, CBR4, USP26, TRAPPC3L, TTC36, CACNA1E, SLAMF7, TAAR5, STIM2, ZNF699, MRPL36, PPP1CB, DEFB127, FMO4, CAMKMT, PREPL, NUP160,
SLC6A4, TRIM49B, RBMY1D, BIRC2, NUTM2F, TNFAIP2, ZNF676, CEP44, DMRTC2, NLGN1, FXN, NUMA1, TSHZ3, DGKA, OR6A2, EPDR1, ERMARD, SLC24A3, ELMO2, SKP1, CALCRL, MDFI, ARHGAP32, ERLEC1, CRYBB2,
LMOD1, STIL, NPC1L1, MBD3L4, FGFBP1, ASXL1, TPRX2, TAS2R16, OR4P4, TAPBPL, B4GALT5, COX7A2, COPG2, TCEAL2, ABCE1, GOLGA8S, GOLGA8F, ZNF774, KRTAP5-3, RMDN2, ZFAND6, BRK1, SPNS1, WIF1, ADAMTS7,
KLHL10, CCT3, NDUFAB1, KDELR2, ZNG1F, PSG4, GTF2E1, COL24A1, MMP8, CHCHD3, TBX18, SPATA2, INSIG1, IL10RB, LRRK2, KCTD13, TRIM13, YWHAZ, GOLGA2, DHX29, MTREX, HDAC2, CD200R1L, RBBP6, REG1B,
INPP5F, NXPH3, MBIP, HNRNPA1L3, TPGS1, LAPTM4A, SPANXN4, TTC9, ADRB1, TAF1D, MED17, RHBDL3, BPIFB1, CNPY4, ATP6V1H, SPRR1A, FABP6, B4GALT6, TMEM186, OASL, ST6GALNAC3, MYL6, SMC6, ST3GAL2, LYRM4,
KDF1, ATP5F1E, GREP1, FZD5, LRRN4CL, CNGB1, ZNF674, SSH3, USP53, ALDH3A2, FDX2, H3-4, CCDC120, PMS1, ORMDL1, ALKBH5, SNRNP70, ARPIN-AP3S2, PRPS1L1, CDK1, SUPT20HL2, GDF15, CMTM3, GRK3, NEDD9,
TAF11L14, PGGT1B, AHNAK, KCNK10, DBT, GEMIN8, MTERF2, LSM5, ESRP2, HSPA12B, PPM1H, ABCC9, SENP5, LAYN, IFNLR1, OR13C4, CD96, FAM229B, ZNF227, CCT8, LY6S-AS1, PDE1C, PKD1L1, SELENOF, DYRK2,
DCUN1D5, OR2T34, CCDC69, ICAM3, CDK16, CA9, CLDN17, NOP14, MINDY4, CRLF2, DNALI1, GRTP1, PTDSS1, CCDC87, CCS, AMACR, ATRNL1, HDHD5, ITM2B, FGF8, PTMS, DNAJC28, PRKCA, SCCPDH, ERVK3-1,
TMT1A, CAMK1, MAX, APPL2, MRPL49, FAU, COMMD8, FAM32A, BBIP1, OR7E24, ADAD1, GPR63, HDGF, NUMB, FGF1, ARHGAP11A-SCG5, POU4F2, MLIP, GHRL, ZNF852, IFRD1, LILRB4, TPRG1L, SEPTIN7, GTF2F1,
SLC22A15, OR4F29, OR4F21, OR4F16, PFKFB2, SUGCT, SELL, SNX20, TCEAL7, BTN3A1, PPOX, GDF6, ST14, NEDD1, SMIM31, PHYKPL, ICOS, CD83, B3GLCT, COX14, GP1BA, TNFSF13, OR10V1, OR4K3, APOH,
NLGN4Y, GMPS, SIRAL2, CEP135, OR13F1, SCRN3, CIRSR, CUEDC2, RPL27, CD209, ZNF223, ADORA1, C1QTNF1, SLC61A1, ADCY2, BTNL2, PLK2, PIK3CG, TIMM50, KRT39, TDRD3, TNFAIP1, IFT20, MMP26, ITGB4,
PAPSS1, OR2AE1, XPO7, GLYATL1, IGF2BP3, UAP1L1, PPBP, NUDCD1, ENY2, CRYGA, RNASE7, BCL2L2-PABPN1, PSTK, NPNT, PCDH20, LINS1, LYRM2, UGT2B28, ATXN1L, ERICH2, FAM228A, PCDHB2, CABYR, PIGU, SCYGR5,
POLR1E, DOCK2, ZBTB35, CECR2, SCYGR2, ALOX5AP, MRPL37, GRAMD4, CACHD1, ANKRD42, ZP4, RPS5, TTL, MIDN, MAPRE3, GABPB1, ASCL1, ZNF266, GPX1, AP1S2, DNAJB8, GPBAR1, RTRAF, FMR1, ASS1,
GCA, TXNIP, LTA4H, USP4, OR51A7, XNDC1N, HYAL2, GUCA2A, GLOD5, LSMEM1, ARHGAP4, HSPB7, EPHX4, ORMDL3, PLEKHM1, TIAM2, RNF168, QSOX2, DLG1, STX19, LGALS9C, KCNK1, HOXD1, TNFSF10, ECRG4,
L1TD1, FCER2, SERPINI2, PTPN9, NECTIN4, XCL2, PRPF3, RXFP3, PLEKHN1, PLEKHG7, GDF3, HSPBP1, CIMIP3, OR5B17, CD8B2, MINDY4B, MRGPRE, TMEM115, SLC35E1, PLEKHG2, PTCD1, ATP5MF, ATP5MF-PTCD1, ENTPD3, SMIM36,
CXCL1, B3GNT6, TERF2IP, SFXN5, SUPT7L, CTC1, TMEM74B, CAMK2B, P2RX1, OR2AP1, TNRC6B, FNDC3A, OR2B2, FCGR2B, SPAG1, CD36, TTLL10, CYP4B1, BMS1, KLF9, ORC5, MCAM, RPL21, CD52, TM2D3,
ZNF85, HTR3D, FBXO2, KLRC2, NDUFV1, SYT12, SLC35F6, CENPA, ELOVL7, FAM8A1, HAS3, PLAAT1, STAMBPL1, LPIN3, NLRP7, MAOB, SLC2A12, LTN1, TCP11L1, WDR72, B4GALT3, SIRT7, SEMA6C, PALD1, TMEM26,
MYL10, KRTAP1-3, UBC, LRRC8C-DT, ZDHHC5, OXLD1, CCDC137, SPDYA, ANKRD37, BTBD10, GRPEL2, ZNF579, OTUD6A, ARHGEF9, RTP2, MVP, LPGAT1, OR4D9, MOV10L1, TM4SF5, MRFAP1L2, KRTAP13-4, IRAG1, SRSF3, SLAMF6,
DYNLT4, TAS2R38, CABS1, KRTAP9-3, MMRN1, F7, MBD3L2, ACVRL1, KCNF1, FBXW10B, ERCC5, CCDC88B, RNF138, MMP25, MCHR1, HELT, RFPL4B, ZNF142, GATC, TRIAP1, PLEKHA1, RPTN, SPINK9, HNRNPA0, TM9SF4,
RFX4, TBP, HLA-DPA1, COA6, CS, ADCYAP1, SPTAN1, LILRA6, TRPC4AP, ZNF407, SLC10A2, RAB9B, UNC45A, SLC5A1, MRPL17, OR6X1, COLEC12, RHPN1, KCNC4, ATXN3L, PMS2, AIMP2, HPRT1, SPANXN1, FOXF2,
HLA-DRB3, APCDD1, PP2D1, HOXC4, SLAMF1, SRP54, LYAR, ZBTB49, PRSS35, MORN5, PREB, STK4, GATM, AFG2B, KRT78, JMJD8, CAPRIN2, LRRC53, FAM24B, TMEM217, TMEM217B, USP15, TPSAB1, GRWD1, DNAJA3,
SLC27A1, ANXA5, KLK14, RCC2, ACSM4, STRIT1, RUSC2, CCR9, LBHD1, SLC36A2, ARHGEF18, ACOD1, DZANK1, INPP5J, STK31, ASXL2, HLA-A, TMEM61, MEIS2, PRSS36, PLK5, ASPSCR1, CLTC, TMCO2, EVX2,
TGDS, ELF3, TMEM232, LRP12, PTP4A2, CALHM3, TIMM23, TIMM23B, ZNF735, TSC22D2, EAF1, ENPP5, SPACA3, SYNDIG1L, DNAJC25, DNAJC25-GNG10, VHLL, SMIM10L2B, CTAGE8, IL12RB1, SCD5, SEZ6L, EFCAB6, RGS14, UROS,
ANKRD28, DOC2A, CLDN18, NVL, DSCAM, CDH13, ACP7, P2RY4, TPTE2, WHAMM, NGEF, KRTAP3-1, NPIPB9, LCN8, CERK, EMC7, PLPBP, OR7C1, TMEM192, MAGEA12, CSAG1, PPY, SDE2, GSTT2B, VSTM1,
TMEM229B, CHGA, SIRT4, UGT2B7, SPACA1, MINAR1, IFNA1, MRPS9, IFNA13, TSG101, SLIT2, ZNF3, CFDP1, SET, FRMD5, PDGFC, SPEM3, ZNF251, CEP128, RBM25, RBP5, RBM28, LOXL3, CAMK2A, DDOST,
ADAM7, TSHB, PIGL, ATP9B, SMC4, YIPF4, KRT31, PCDHA5, OR6S1, JAK2, PCDH11X, PCDH11Y, MNDA, FAM221A, DUS4L, COG5, DUS4L-BCAP29, PEG10, HSD3B1, EQTN, OR13C5, SPTLC3, S100A4, S100A3, SLC1A3,
SERPINA5, PIGB, RGSL1, CPA2, MOB2, OSGEPL1, SMIM26, CHCHD2, REP15, GSTCD, CLPB, BLTP1, KIAA2012, PTGES2, LYPD5, ACSL4, OR6C76, LRRC49, INKA2, EHBP1, RABGGTB, PCDHA9, GHSR, SYT9, BARHL2,
TWF2, SLITRK6, SMIM14, SNX12, RTCA, EP300, OR1G1, MLLT11, PECAM1, ZBTB26, ORC6, COL6A2, BLZF1, PPP1R12A, TFR2, SLC67A1, GDAP2, WASH8P, H2AC14, OR2L13, RAPSN, FAF2, ZNF845, GBGT1, KANSL3,
FER1L5, OR8H2, METTL25B, RNF167, SLC25A11, ZNF705A, FRG2C, LHFPL3, CD40, AFTPH, UPK2, PDAP1, BUD31, HTR1A, POLA2, SMIM46, HSFX4, SKIL, SACK1A, TBX15, CCNE1, IGSF1, UBL4A, MSANTD5, HRNR,
LUC7L2, PAPOLG, F12, ART4, FAM222A, GOLGA7, MAGEL2, ZC3H15, GAL3ST4, OTULINL, DHPS, PRR32, SEC22A, HSD17B11, APOBEC3F, CHL1, SNAI3, PLEC, PDE8A, RGS7, TM4SF1, KCMF1, BDKRB2, UROC1, SIM1,
TATDN1, ADGRF1, ALKAL1, RPS6KL1, EFCAB7, TANK, PAH, DNM2, RAB12, PNLDC1, RPL39, RBM23, TENT5C, MLXIPL, GIMAP1, GIMAP1-GIMAP5, PTPDC1, ZSWIM2, PHF5A, FEZ2, SPATA16, HPX, NTF4, SRSF5, DMRT1,
CLEC5A, LGALS4, GPM6A, TIMELESS, ZNF175, IRF6, HS3ST3A1, ITLN2, OVCH2, OR8H3, COL12A1, TCHHL1, KLK10, AGA-DT, CNPY1, SLC39A8, KANTR, MORN3, HTR3C, PRR23E, ZNF641, SHPRH, HCRT, ANKRD34C, PXMP4,
AHR, ZNF541, NLRP14, ZNF214, ITGB8, ZMAT2, DPP10, GABARAPL2, SRR, HBP1, TTC29, FCGR2C, METTL3, VSNL1, GPR137C, SPRYD4, GOLGA4, NPL, PRICKLE1, ACSM3, TWNK, EXOSC5, ADGRG3, TCP11X2, AQP3,
GGTA1, DNAJC13, OR1N1, LTB4R, CIDEB, ZDHHC23, NFAM1, TRMT112, RPS15A, RNF11, ZNF559-ZNF177, HTR3E, PHOX2A, BRMS1L, CEP83, MMEL1, HSFX3, WAS, MSRB2, KRTAP1-4, SPANXB1, CREG1, COPS3, DEFB108B, LPL,
MCEMP1, MLPH, CLVS1, NTRK1, CSTPP1, APELA, ANGPT2, AFF3, ZNF860, SYNE2, ZNF395, H2BW2, MRAP2, BTLA, RPS6KC1, RDH16, PPIB, DOK2, POLR2I, MMS22L, IFNA8, MICAL2, KANSL1, GPA33, H2BC3,
ETNK1, CD81, WIPI2, PCDHA11, DNAJB5, R3HCC1, CCDC7, PPP1R12B, P2RX3, FPR3, VAMP4, PCDHGB5, RCE1, DEFB130A, DEFB130B, MCCD1, ZDHHC1, ABCG5, MEF2B, BORCS8-MEF2B, TNFSF9, TSKU, ADORA3, OR2AJ1, SCIN,
RSRC1, AGPAT1, LAG3, FBXL22, MEP1B, OR4C46, KRABD2, ACTL6B, GRINA, LMOD2, DPY19L3, TMEM225B, VAMP5, SPINT2, PRDM7, ARHGEF3, CNTLN, GARIN4, MPP4, ZNF117, ERV3-1, GAP43, PLEKHG1, ANO1, FCN1

Link: https://jaspar.elixir.no/matrix/MA1946.2
